# xist

Organism: Homo sapiens
Source: Harmonizome dataset GeneRIF Biological Term Annotations
Set type: biological term
Association: gene-biological term associations from literature-supported statements describing functions of genes
Measurement: association by literature curation

Genes (14):
- AURKB (aurora kinase B)
- BRCA1 (BRCA1 DNA repair associated)
- CTCF (CCCTC-binding factor)
- DDX3Y (DEAD-box helicase 3 Y-linked)
- DLG1 (discs large MAGUK scaffold protein 1)
- DNMT1 (DNA methyltransferase 1)
- DNMT3A (DNA methyltransferase 3 alpha)
- HOTAIR (HOX transcript antisense RNA)
- MIR152 (microRNA 152)
- NXF1 (nuclear RNA export factor 1)
- POU5F1 (POU class 5 homeobox 1)
- RPS4Y1 (ribosomal protein S4 Y-linked 1)
- SRSF1 (serine and arginine rich splicing factor 1)
- XIST (X inactive specific transcript)
